nuclear pre-replicative complex
Dictyostelium discoideum, Gene Ontology annotations

A protein-DNA complex assembled at eukaryotic DNA replication origins during late mitosis and G1, allowing the origin to become competent, or 'licensed', for replication. The complex normally includes the origin recognition complex (ORC), Cdc6, Cdt1 and the MiniChromosome Maintenance (Mcm2-7) proteins.

Identifier: GO:0005656
Synonyms: eukaryotic pre-replicative complex
Parent terms: is a pre-replicative complex; is a nuclear protein-containing complex; part of nucleoplasm
Aspect: cellular component
Evidence codes: IBA biological aspect of ancestor

Genes annotated directly (2):
- orcC (origin recognition complex subunit 3): part of, IBA
- wdr18 (WD40 repeat-containing protein): part of, IBA
